heterochromatin boundary formation
Nakaseomyces glabratus CBS 138, Gene Ontology annotations

A process that forms a boundary that limits the spreading of heterochromatin along a chromosome.

Identifier: GO:0033696
Synonyms: regulation of extent of heterochromatin formation
Parent terms: is a heterochromatin organization; part of heterochromatin formation
Aspect: biological process
Evidence codes: IEA electronic annotation

Genes annotated directly: acts upstream of or within, IEA (6):
HHT1, STH1, CAGL0F08569g, HHT2, HHT3, CAGL0B03333g
